Organism: Gallus gallus
Source: Gene Ontology annotations
Aspect: biological process
Evidence codes: IEA electronic annotation

Genes annotated directly (1):
- HNRNPU (heterogeneous nuclear ribonucleoprotein U): involved in, IEA

Further genes annotated to more specific terms (1):
MAPRE1

GO term: protein localization to spindle microtubule
A process in which a protein is transported to, or maintained in, a location within a spindle microtubule.
Identifier: GO:1902889
Synonyms: protein localisation in spindle microtubule; protein localisation to spindle microtubule; protein localization in spindle microtubule
Parent terms: is a protein localization to microtubule
Child terms with annotated genes: protein localization to astral microtubule (1)
